Spondylolysis
Homo sapiens, Harmonizome dataset DISEASES Text-mining Gene-Disease Association Evidence Scores 2025

A bone structure disease that involves a defect located_in lumbar vertebral column. (Human Disease Ontology, DOID_2300)

Set type: disease
Association: gene-disease associations from automated text-mining of biomedical literature
Measurement: association by text-mining

Genes (45):
SLC26A2, ACAN, BMP2, CTSK, LTV1, TBX6, LSM3, CLCN7, GDF5, SLC7A4, UQCC2, CRP, BMP7, SLC7A3, PTH, SOX9, COL1A1, COQ7, ST18, AJAP1, TCIRG1, PRELP, MYO10, TAP1, STAMBP,
AMIGO2, NETO1, TAC1, RTL1, MESD, TENT5A, CRTAC1, OAF, CXCL6, NOTO, COL9A1, PAGE2, IRX5, ADAMTS3, FAM169A, ANKH, ASIC2, COL2A1, IHH, MMP3
